Organism: Homo sapiens
Source: Enrichr library Rummagene signatures
Set type: gene sets mined from supplementary tables of open-access papers
Resource: https://rummagene.com/

Labelled up (190):
CHAC1, TIMP1, CREM, HLX, FOSL1, ZSWIM6, PANK3, OSMR, EMP1, ARL5B, FOXQ1, SPP1, FLT1, PMEPA1, TAC1, TPM4, C3AR1, PLEK, ANO1, CHD7, SPSB1, EHD1, BMP2, SC5D, FGD6,
CD300LB, JAK2, NKAIN1, ENAH, AR, PRDM1, SOCS3, MSMO1, IL13RA1, CD109, RBM14-RBM4, ARIH2, SGK1, SSR1, SPRR1A, F3, SLC7A3, ACSL4, CXCL1, ARAP2, TJP2, CD36, PDK4, USP36, EIF2S2,
PI4K2B, DOT1L, VEGFA, GPT2, BHLHE40, EPCAM, IL10, TTC39B, IRF8, FOSL2, PLAUR, HMGCR, SLC1A4, ETF1, HSPA1B, TUBB6, IL18RAP, TNFRSF12A, CDS2, LANCL3, ARHGAP18, BCAT1, CRISP3, PLEK2, LIF,
LGALS3, ACTR1B, IL6, NARS1, LTF, FGL2, SELP, EGR3, CD14, HBEGF, NR4A2, IRF4, INTS6, ANXA3, IL1R2, RABGEF1, PPP1R16B, PTPRG, CTTNBP2NL, NEK6, IL33, MPO, NR4A1, S100A4, HSD17B7,
NFIL3, ACVR1, CAP1, GALNT3, LMNA, EMILIN2, CNN3, MFSD2A, HERC6, ABTB2, SPHK1, CXCL3, NOCT, HIVEP2, TPM3, VLDLR, FST, TGM2, EDEM1, PARVB, PHLDA1, HIF1A, ASB4, RBM14, ATF3,
AFF1, PVR, EDA2R, IGF2BP2, RNF19B, CPEB2, TGFBI, DCSTAMP, HS3ST1, MAP2K3, OLR1, MET, EMP2, CDKN1A, NR4A3, CCN4, CRISP1, NPTX1, CSF1R, COQ10B, CYP51A1, SCIN, AARS1, SLC7A5, CAMSAP2,
TRIB3, GADD45G, CARS1, ENDOD1, SLC7A1, NIPAL1, CXCL2, HMGCS1, FERMT2, IL2RA, PTGS2, TNFRSF11B, THBS1, GDPD3, TTPAL, TM4SF1, SERPINE1, SGMS2, B4GALT5, HAVCR2, MTHFD2, ERRFI1, CD53, TNFAIP8, SLC15A3,
SDC4, ADRB2, ASNS, CD86, TENT5A, ITGAV, HSPA1A, DUSP5, CXCL9, TPBG, EGR2, SLC7A11, METRNL, PLAA, BCL2L11

Gene set: PMC9795334-mmc3.xlsx-Sheet1-HSC 3Hr UP
Study: PMC9795334
